# PMC8748772-41467 2021 27778 MOESM5 ESM.xlsx-iProChip MEC1-1 Cell DIA-Unnamed 3 ATR

Organism: Homo sapiens
Source: Enrichr library Rummagene kinases
Set type: gene sets mined from supplementary tables of open-access papers
Resource: https://rummagene.com/

Genes (512):
JUP, RPL17, RPL23, MAPRE1, EZR, PSMD14, CD44, CANX, ARHGDIB, PSMA2, NUCLEOLIN, PSMD12, NASP, MATR3, TGM1, ALDOC, RANBP1, PSME1, THRAP3, RPL27A, ATP5PF, CAT, PARP1, SERPINC1, PPP1CC,
TPM3, LGALS7, VN1R17P, PRDX1, IMPDH2, FEN1, DTYMK, CDC5L, RPS16, HSPA9, MS4A1, CYB5B, MAT2A, RPLP2, EIF3D, KRT14, PRSS3, TKT, EIF5AL1, CCT4, LSM3, ATP5PB, ALOX12B, CAPN1, MCM4,
PGAM1, EEF1A1, ARPC3, EIF5A, PDIA4, YWHAH, ATP5F1C, GLRX3, CLTC, RPS10, FLG2, RPS14, HLA-DQB2, FUBP1, TUBB, RPS11, PSMB4, PEBP1, VDAC1, SND1, HNRNPD, APRT, S100A7P3, LCP1, RACK1,
PRMT5, ACTR3, MYH9, ANXA7, HNRNPA1, CAND1, ERP44, NACA, ACTN4, WDR1, EIF3B, FASN, HSPA5, TUBB4B, HNRNPCL2, BLTP3A, SH3BGRL, HSP90AA1, UBA1, RPS15A, VDAC2, FBL, ORC3, PRSS1, PSMB9,
HSPA4, MDH2, DDX39A, ANP32CP, KRT17, UBA2, BID, H1-5, RUVBL1, PRKDC, PPARD, CCT7, RPS18, FAU, GART, NME1, RPS12, DBNL, STIP1, PDIA3, S100A9, SYNGR2, TMA7B, LDHB, RPL8,
HNRNPA3, PKM, ATIC, FKBP1C, EIF3A, S100A7A, SF3B2, LAP3, HSP90AB3P, COX4I1, PRSS2, P4HB, RPS28, KRT77, KRT1, SMU1, GDI2, PDIA6, XRCC5, ATP5F1B, PSMA6, TMA7, TALDO1, CIRBP, HNRNPU,
RPL28, SRSF3, NUDC, CSTA, BTF3, ATP5F1D, RPS3A, YWHAE, LRPPRC, DIRAS2, LGALS7B, ATP5F1A, CDCA8, OTUB1, RPS27, EEF1B2, RPL4, RPL13A, FNBP1, PAICS, ANXA2, CCT8, CAP1, LMNB1, RPL13,
DSC1, PSMA5, GAPDH, RARS1, S100A8, HNRNPA1L3, RPS13, PHB2, MCM7, CSDE1, PRDX3, PPA1, KRT9, SUMO1, H2AC21, ANP32A, SNRPD2, RPS25, HSP90B1, ILF3, ELAVL1, KRT16, RPS20, RPN2, KRT10,
HSPH1, BLMH, PSMA4, SHMT2, LTF, JPT1, PSMB1, ARPC2, S100A7, RAD23B, KRT78, SETSIP, CASP14, FKBP1A, SERPINB3, HNRNPK, PARK7, KRT2, RPL14, USP14, ARG1, MTHFD1, ALDOA, PTPN6, RPN1,
TBR1, PSMD8, PFN1, CCT2, ALYREF, EIF2S1, DLST, GPI, KHSRP, ABCE1, PSMB5, PSMD3, SOD1, KRT6C, KRT6A, HLA-DRB4, NAP1L1, IPO5, PABPC3, COTL1, PTGES3, RBBP4, COX5A, MCM6, CALM1,
TRAP1, RPL18, CCT3, SNRNP70, RPL7, FERMT3, RPL11, SUB1, RPSA, ADK, SET, SKP1, HNRNPL, MCM2, ARPC1B, CORO1A, SERPINB12, HSP90AA4P, RPL12, ETF1, EEF1D, HNRNPM, LYZ, ANXA5, HSPE1,
RRP1, PTPRC, RPL3, LDHA, ADSS2, PRDX6, TMPO, SFPQ, RPL22, SRSF1, HMGB2, RPS3, YWHAQ, MCM3, GSTO1, PRMT1, DDX21, HNRNPDL, PCBP1, HLA-DQB1, SLC3A2, HSD17B4, TCP1, ERP29, TXNDC5,
UBE2K, MDH1, RPL10A, RPS19, HNRNPCL1, RPL24, EEF1G, PSMA1, YBX1, SYNCRIP, ST13P4, SNRPE, HNRNPH1, SSR1, RPL36, SRM, APEX1, CAPZB, RPS9, PA2G4, YWHAZ, MESD, NEDD8, EIF4G1, IDH3A,
EIF3G, PHB1, NAP1L4, ENO1, CTSD, PPIA, HSPA8, PDAP1, KRT8, PPIB, TPI1, HLA-DRB1, DNAH8, SLC25A3, ILF2, CTSC, HLA-DRB3, GOT1, KRT5, PNP, RPL7A, HNRNPA2B1, DSG1, YWHAB, SYPL1,
RPL5, DPYSL5, HNRNPA1L2, ACLY, RPS24, RPL6, ACP1, KHDRBS1, RPL27, CCT5, PLXNB3, AK2, ARPC4, HNRNPC, HLA-DRA, PRSS3P2, AHCY, CDK1, EEF2, LGALS1, PDLIM1, ALB, GANAB, EIF5, RPLP0P6,
ATP6AP1, LMNA, FABP5P3, LAMP1, DUT, SNU13, ST13P5, RAB7A, MCM5, PSMB6, CTSH, NONO, CCT6A, RPS4X, EIF3J, RPS7, MSN, RPL9, EWSR1, RPL34, TGM3, RPL21, FTO, PTPRF, TUBA4A,
EIF6, SNRPD1, RPSA2, PSMA3, HMGB1, SNRPD3, RPS6, AKR1B1, PSAT1, DDX5, HLA-DRB5, CSNK2A2, ST13, DSP, FH, BSG, TUFM, RPS2, YWHAG, CAPZA1, TMSB4X, VCP, PGD, MT-CO2, SLC25A5,
CALR, PSMA7, TBCA, RUVBL2, EIF3I, PABPN1, FARSB, PCNA, CFL1, RPL23A, SARNP, SERBP1, EIF4A1, RAB5C, TFRC, TAGLN2, RPS23, DHX9, TXN, PGK1, BZW1, TPM4, DDX3X, EDF1, SSC5D,
RPL35A, RPS5, NUDT5, SERPINB4, ARHGDIA, ARPC5, RNH1, CLIC1, PABPC1, RPLP0, HSP90AB1, FABP5, RCC1, RANBP2, HSP90B2P, MBL2, KRT6B, PSMB7, SRSF7, FUS, EEF1A1P5, CBX3, ATP1A1, PGAM4, DNAAF5,
NPM1, HSPD1, LMAN2, RAC2, EIF4A3, ANXA2P2, RPL15, PDCD10, VN1R5, HNRNPCL4, RNF40, DDX17, ACAA2, HINT1, ARPC5L, RPL31, PSMB8, RAN, RPS8, RPS21, STMN1, SRSF6, GSTP1, FKBP4, YARS1,
PSME2, CLTA, RPL19, MYL6, RPL29, IARS1, EIF4H, ANXA6, XRCC6, PRDX2, GLO1, DDOST

Study: PMC8748772
